GO term: dorsal aorta morphogenesis
Species: Macaca mulatta
Database: Gene Ontology annotations
Description: The process in which the anatomical structures of the dorsal aorta are generated and organized. The dorsal aorta is a blood vessel in a single-pass circulatory system that carries oxygenated blood from the gills to the rest of the body. In a single-pass circulatory system blood passes once through the heart to supply the body once.
Identifier: GO:0035912
Parent terms: is a aorta morphogenesis; part of dorsal aorta development
Aspect: biological process
Evidence codes: IEA electronic annotation

Genes annotated directly: involved in, IEA (6):
ENG, BMPR1A, ACVRL1, HEY2, RBPJ, DLL4
